# inviable (part 3 of 7)

Organism: Candida albicans SC5314
Source: Candida Genome Database phenotype annotations
Aspect: observable

The inability to grow under standard growth conditions. For S. cerevisiae, this means that visible colonies are not formed from single cells on complete glucose medium (YPD) plates at 30 deg C under normal atmospheric conditions.

Genes whose perturbation gives this phenotype, continued:
- ICE2: null, haploid, large-scale survey, synthetic complete medium (SDC), 30 deg PMID:30377286
- CDS1: null, haploid, large-scale survey, synthetic complete medium (SDC), 30 deg PMID:30377286
- MDM34: repressible, homozygous diploid, large-scale survey, under repressive conditions PMID:34764269; null, haploid, large-scale survey, synthetic complete medium (SDC), 30 deg PMID:30377286
- CAALFM_C206120CA: null, haploid, large-scale survey, synthetic complete medium (SDC), 30 deg PMID:30377286
- TOP2: null, haploid, large-scale survey, synthetic complete medium (SDC), 30 deg PMID:30377286
- BET4: null, haploid, large-scale survey, synthetic complete medium (SDC), 30 deg PMID:30377286
- RSC9: null, haploid, large-scale survey, synthetic complete medium (SDC), 30 deg PMID:30377286
- SEC2: null, heterozygous diploid, classical genetics PMID:20639857; null, haploid, large-scale survey, synthetic complete medium (SDC), 30 deg PMID:30377286
- ORC5: null, haploid, large-scale survey, synthetic complete medium (SDC), 30 deg PMID:30377286
- CAALFM_C209670CA: null, haploid, large-scale survey, synthetic complete medium (SDC), 30 deg PMID:30377286
- BMS1 (GTPase): null, haploid, large-scale survey, synthetic complete medium (SDC), 30 deg PMID:30377286
- CAALFM_C103180WA: null, haploid, large-scale survey, synthetic complete medium (SDC), 30 deg PMID:30377286
- CAALFM_C306970WA: null, haploid, large-scale survey, synthetic complete medium (SDC), 30 deg PMID:30377286
- MTW1: repressible, heterozygous diploid, classical genetics, repressing conditions PMID:21276093; null, haploid, large-scale survey, synthetic complete medium (SDC), 30 deg PMID:30377286
- SRP101: null, haploid, large-scale survey, synthetic complete medium (SDC), 30 deg PMID:30377286
- CAALFM_C112610WA: null, haploid, large-scale survey, synthetic complete medium (SDC), 30 deg PMID:30377286
- KTI11: null, haploid, large-scale survey, synthetic complete medium (SDC), 30 deg PMID:30377286
- STT3 (dolichyl-diphosphooligosaccharide--protein glycosyltransferase subunit): null, haploid, large-scale survey, synthetic complete medium (SDC), 30 deg PMID:30377286
- ERO1: null, haploid, large-scale survey, synthetic complete medium (SDC), 30 deg PMID:30377286
- RPN1: null, haploid, large-scale survey, synthetic complete medium (SDC), 30 deg PMID:30377286
- TUP1 (chromatin-silencing transcriptional regulator): null, haploid, large-scale survey, synthetic complete medium (SDC), 30 deg PMID:30377286
- INO2: null, homozygous diploid, classical genetics, homozygous null mutant strain could not be recovered, suggesting that the gene is essential under th PMID:17588177; null, haploid, large-scale survey, synthetic complete medium (SDC), 30 deg PMID:30377286
- CAALFM_C601980CA: null, haploid, large-scale survey, synthetic complete medium (SDC), 30 deg PMID:30377286
- COQ6: null, haploid, large-scale survey, synthetic complete medium (SDC), 30 deg PMID:30377286
- NMD3: null, haploid, large-scale survey, synthetic complete medium (SDC), 30 deg PMID:30377286
- COX9: null, haploid, large-scale survey, synthetic complete medium (SDC), 30 deg PMID:30377286
- RPC40: null, haploid, large-scale survey, synthetic complete medium (SDC), 30 deg PMID:30377286
- CAALFM_C208380CA: null, haploid, large-scale survey, synthetic complete medium (SDC), 30 deg PMID:30377286
- MVD: null, haploid, large-scale survey, synthetic complete medium (SDC), 30 deg PMID:30377286
- CAALFM_CR06850CA: null, haploid, large-scale survey, synthetic complete medium (SDC), 30 deg PMID:30377286
- RPS18: null, haploid, large-scale survey, synthetic complete medium (SDC), 30 deg PMID:30377286; repressible, homozygous diploid, large-scale survey, under repressive conditions PMID:34764269
- ERG27: repressible, heterozygous diploid, classical genetics PMID:16607011; repressible, heterozygous diploid, classical genetics, not rescued by various exogenous sources of sterol, indicating lack of uptake PMID:15893902; null, homozygous diploid, classical genetics, homozygous null mutant strain could not be recovered, suggesting that the gene is essential under th PMID:16607011; 2 more
- TSC13: null, haploid, large-scale survey, synthetic complete medium (SDC), 30 deg PMID:30377286
- PRE2: null, haploid, large-scale survey, synthetic complete medium (SDC), 30 deg PMID:30377286
- VMA13: null, haploid, large-scale survey, synthetic complete medium (SDC), 30 deg PMID:30377286
- RPS16A: repressible, homozygous diploid, large-scale survey, under repressive conditions PMID:34764269; null, haploid, large-scale survey, synthetic complete medium (SDC), 30 deg PMID:30377286
- CAALFM_C207770CA: null, haploid, large-scale survey, synthetic complete medium (SDC), 30 deg PMID:30377286
- GCS1 (glutamate--cysteine ligase): null, haploid, large-scale survey, synthetic complete medium (SDC), 30 deg PMID:30377286
- CAS5: null, haploid, large-scale survey, synthetic complete medium (SDC), 30 deg PMID:30377286
- MPP10: null, haploid, large-scale survey, synthetic complete medium (SDC), 30 deg PMID:30377286
- POL3: null, haploid, large-scale survey, synthetic complete medium (SDC), 30 deg PMID:30377286
- CAALFM_C601380CA: null, haploid, large-scale survey, synthetic complete medium (SDC), 30 deg PMID:30377286
- CAALFM_C206650CA: null, haploid, large-scale survey, synthetic complete medium (SDC), 30 deg PMID:30377286
- NUP116: null, haploid, large-scale survey, synthetic complete medium (SDC), 30 deg PMID:30377286
- MTG2: null, haploid, large-scale survey, synthetic complete medium (SDC), 30 deg PMID:30377286
- RIX7: null, haploid, large-scale survey, synthetic complete medium (SDC), 30 deg PMID:30377286
- HSK3: null, haploid, large-scale survey, synthetic complete medium (SDC), 30 deg PMID:30377286
- PRP5: null, haploid, large-scale survey, synthetic complete medium (SDC), 30 deg PMID:30377286
- YCS4: null, haploid, large-scale survey, synthetic complete medium (SDC), 30 deg PMID:30377286
- PGA59: null, haploid, large-scale survey, synthetic complete medium (SDC), 30 deg PMID:30377286
- THS1 (threonine--tRNA ligase): null, haploid, large-scale survey, synthetic complete medium (SDC), 30 deg PMID:30377286
- CAALFM_CR02550CA: repressible, homozygous diploid, large-scale survey, under repressive conditions PMID:34764269; null, haploid, large-scale survey, synthetic complete medium (SDC), 30 deg PMID:30377286
- PRE8: null, haploid, large-scale survey, synthetic complete medium (SDC), 30 deg PMID:30377286
- SOF1: null, haploid, large-scale survey, synthetic complete medium (SDC), 30 deg PMID:30377286
- CDC60: null, haploid, large-scale survey, synthetic complete medium (SDC), 30 deg PMID:30377286; null, homozygous diploid, systematic mutation set, homozygous null mutant strain could not be recovered, suggesting that the gene is essential under th PMID:12524333
- TEA1: null, homozygous diploid, systematic mutation set, homozygous null mutant strain could not be recovered, suggesting that the gene is essential under th PMID:15964282
- CAALFM_C102160WA: null, haploid, large-scale survey, synthetic complete medium (SDC), 30 deg PMID:30377286
- SLD5: null, haploid, large-scale survey, synthetic complete medium (SDC), 30 deg PMID:30377286
- SAM37: null, haploid, large-scale survey, synthetic complete medium (SDC), 30 deg PMID:30377286
- SWI4: null, haploid, large-scale survey, synthetic complete medium (SDC), 30 deg PMID:30377286
- TIF5: null, haploid, large-scale survey, synthetic complete medium (SDC), 30 deg PMID:30377286
- HST3: null, haploid, large-scale survey, synthetic complete medium (SDC), 30 deg PMID:30377286; repressible, homozygous diploid, large-scale survey, under repressive conditions PMID:34764269; null, homozygous diploid, classical genetics, deletion of both copies of HST3 not obtained except in a rtt109/rtt109 null background PMID:20601951
- RPS23A: null, haploid, large-scale survey, synthetic complete medium (SDC), 30 deg PMID:30377286
- LSM7: null, haploid, large-scale survey, synthetic complete medium (SDC), 30 deg PMID:30377286
- GLE2: null, haploid, large-scale survey, synthetic complete medium (SDC), 30 deg PMID:30377286
- RPL37B: repressible, homozygous diploid, large-scale survey, under repressive conditions PMID:34764269; null, haploid, large-scale survey, synthetic complete medium (SDC), 30 deg PMID:30377286
- CAALFM_C110630CA: null, haploid, large-scale survey, synthetic complete medium (SDC), 30 deg PMID:30377286
- AFG3: null, homozygous diploid, systematic mutation set, homozygous null mutant strain could not be recovered, suggesting that the gene is essential under th PMID:12524333; null, haploid, large-scale survey, synthetic complete medium (SDC), 30 deg PMID:30377286
- IPK2: null, haploid, large-scale survey, synthetic complete medium (SDC), 30 deg PMID:30377286
- LET2: null, homozygous diploid, classical genetics PMID:6757662
- GSC1 (1,3-beta-glucan synthase): repressible, heterozygous diploid, large-scale survey, one allele is deleted and the other is placed under repressible Tet promoter PMID:14507372; null, haploid, large-scale survey, synthetic complete medium (SDC), 30 deg PMID:30377286; null, homozygous diploid, classical genetics, homozygous null mutant strain could not be recovered, suggesting that the gene is essential under th PMID:9371352; 1 more
- GDI1 (Gdi1p): null, haploid, large-scale survey, synthetic complete medium (SDC), 30 deg PMID:30377286
- GCD1: null, haploid, large-scale survey, synthetic complete medium (SDC), 30 deg PMID:30377286; repressible, homozygous diploid, large-scale survey, under repressive conditions PMID:34764269
- MRPL19: null, haploid, large-scale survey, synthetic complete medium (SDC), 30 deg PMID:30377286
- SPT14: null, haploid, large-scale survey, synthetic complete medium (SDC), 30 deg PMID:30377286; null, homozygous diploid, systematic mutation set, homozygous null mutant strain could not be recovered, suggesting that the gene is essential under th PMID:15964282
- SSC1: null, haploid, large-scale survey, synthetic complete medium (SDC), 30 deg PMID:30377286
- SNF2: null, haploid, large-scale survey, synthetic complete medium (SDC), 30 deg PMID:30377286
- DOT4: null, haploid, large-scale survey, synthetic complete medium (SDC), 30 deg PMID:30377286
- RBF1: null, haploid, large-scale survey, synthetic complete medium (SDC), 30 deg PMID:30377286
- NUP49: null, haploid, large-scale survey, synthetic complete medium (SDC), 30 deg PMID:30377286
- PRE5: null, haploid, large-scale survey, synthetic complete medium (SDC), 30 deg PMID:30377286
- SEC20: repressible, heterozygous diploid, large-scale survey, one allele is deleted and the other is placed under repressible Tet promoter PMID:14507372; null, homozygous diploid, classical genetics, homozygous null mutant strain could not be recovered, suggesting that the gene is essential under th PMID:11114899; null, haploid, large-scale survey, synthetic complete medium (SDC), 30 deg PMID:30377286
- RPS20: null, haploid, large-scale survey, synthetic complete medium (SDC), 30 deg PMID:30377286
- KSR1: null, haploid, large-scale survey, synthetic complete medium (SDC), 30 deg PMID:30377286
- TAF145: null, haploid, large-scale survey, synthetic complete medium (SDC), 30 deg PMID:30377286; null, homozygous diploid, systematic mutation set, homozygous null mutant strain could not be recovered, suggesting that the gene is essential under th PMID:12524333; null, homozygous diploid, systematic mutation set, homozygous null mutant strain could not be recovered, suggesting that the gene is essential under th PMID:15964282
- VMA4 (H(+)-transporting V1 sector ATPase subunit E): null, haploid, large-scale survey, synthetic complete medium (SDC), 30 deg PMID:30377286
- ISA1: null, haploid, large-scale survey, synthetic complete medium (SDC), 30 deg PMID:30377286
- FYV5: null, haploid, large-scale survey, synthetic complete medium (SDC), 30 deg PMID:30377286
- YKE2: null, haploid, large-scale survey, synthetic complete medium (SDC), 30 deg PMID:30377286
- ALG11: null, haploid, large-scale survey, synthetic complete medium (SDC), 30 deg PMID:30377286
- CDC55: null, haploid, large-scale survey, synthetic complete medium (SDC), 30 deg PMID:30377286
- KOG1: null, haploid, large-scale survey, synthetic complete medium (SDC), 30 deg PMID:30377286; null, homozygous diploid, systematic mutation set, homozygous null mutant strain could not be recovered, suggesting that the gene is essential under th PMID:12524333
- ECM18: null, homozygous diploid, classical genetics, homozygous null mutant strain could not be recovered, suggesting that the gene is essential under th PMID:17873081
- YTH1: null, haploid, large-scale survey, synthetic complete medium (SDC), 30 deg PMID:30377286
- NOP1: repressible, homozygous diploid, large-scale survey, under repressive conditions PMID:34764269; null, haploid, large-scale survey, synthetic complete medium (SDC), 30 deg PMID:30377286
- CAALFM_C204790CA: null, haploid, large-scale survey, synthetic complete medium (SDC), 30 deg PMID:30377286
- CAALFM_C306740WA: null, haploid, large-scale survey, synthetic complete medium (SDC), 30 deg PMID:30377286
- SPT23: null, haploid, large-scale survey, synthetic complete medium (SDC), 30 deg PMID:30377286
- HYM1: null, haploid, large-scale survey, synthetic complete medium (SDC), 30 deg PMID:30377286
- CAALFM_C210860CA: null, haploid, large-scale survey, synthetic complete medium (SDC), 30 deg PMID:30377286
- KIN28: null, haploid, large-scale survey, synthetic complete medium (SDC), 30 deg PMID:30377286
- SCO1: null, haploid, large-scale survey, synthetic complete medium (SDC), 30 deg PMID:30377286
- DBF4: null, haploid, large-scale survey, synthetic complete medium (SDC), 30 deg PMID:30377286; null, homozygous diploid, classical genetics PMID:26162773
- NCB2: null, haploid, large-scale survey, synthetic complete medium (SDC), 30 deg PMID:30377286
- GNA1: null, haploid, large-scale survey, synthetic complete medium (SDC), 30 deg PMID:30377286; repressible, heterozygous diploid, large-scale survey, one allele is deleted and the other is placed under repressible Tet promoter PMID:14507372
- ORC2: null, haploid, large-scale survey, synthetic complete medium (SDC), 30 deg PMID:30377286
- CDC14: null, haploid, large-scale survey, synthetic complete medium (SDC), 30 deg PMID:30377286
- CAALFM_CR00990WA: null, haploid, large-scale survey, synthetic complete medium (SDC), 30 deg PMID:30377286
- CAALFM_C107850CA: null, haploid, large-scale survey, synthetic complete medium (SDC), 30 deg PMID:30377286
- NCP1: null, haploid, large-scale survey, synthetic complete medium (SDC), 30 deg PMID:30377286
- CAALFM_CR01350CA: null, haploid, large-scale survey, synthetic complete medium (SDC), 30 deg PMID:30377286
- UTP22: null, haploid, large-scale survey, synthetic complete medium (SDC), 30 deg PMID:30377286
- CAALFM_C600550WA: null, haploid, large-scale survey, synthetic complete medium (SDC), 30 deg PMID:30377286; repressible, homozygous diploid, large-scale survey, under repressive conditions PMID:34764269
- YPK1: null, haploid, large-scale survey, synthetic complete medium (SDC), 30 deg PMID:30377286
- SLR1: null, haploid, large-scale survey, synthetic complete medium (SDC), 30 deg PMID:30377286
- CAALFM_C206520CA: null, haploid, large-scale survey, synthetic complete medium (SDC), 30 deg PMID:30377286
- CAALFM_C601920CA: null, homozygous diploid, systematic mutation set, homozygous null mutant strain could not be recovered, suggesting that the gene is essential under th PMID:15964282; null, haploid, large-scale survey, synthetic complete medium (SDC), 30 deg PMID:30377286
- RSC2: null, haploid, large-scale survey, synthetic complete medium (SDC), 30 deg PMID:30377286
- ATP5: null, haploid, large-scale survey, synthetic complete medium (SDC), 30 deg PMID:30377286
- CAALFM_C405220CA: null, haploid, large-scale survey, synthetic complete medium (SDC), 30 deg PMID:30377286
- CAALFM_CR00490WA: null, haploid, large-scale survey, synthetic complete medium (SDC), 30 deg PMID:30377286
- ADE13: null, haploid, large-scale survey, synthetic complete medium (SDC), 30 deg PMID:30377286
- CAALFM_C207040WA: null, haploid, large-scale survey, synthetic complete medium (SDC), 30 deg PMID:30377286
- SCM3: null, haploid, large-scale survey, synthetic complete medium (SDC), 30 deg PMID:30377286
- WRS1: null, haploid, large-scale survey, synthetic complete medium (SDC), 30 deg PMID:30377286
- SIM1: null, haploid, large-scale survey, synthetic complete medium (SDC), 30 deg PMID:30377286
- SGD1: null, haploid, large-scale survey, synthetic complete medium (SDC), 30 deg PMID:30377286
- UTP18: null, haploid, large-scale survey, synthetic complete medium (SDC), 30 deg PMID:30377286
- SNF7: null, haploid, large-scale survey, synthetic complete medium (SDC), 30 deg PMID:30377286
- CAALFM_CR04170WA: null, haploid, large-scale survey, synthetic complete medium (SDC), 30 deg PMID:30377286
- RPR2: null, haploid, large-scale survey, synthetic complete medium (SDC), 30 deg PMID:30377286
- CAALFM_C502020CA: null, haploid, large-scale survey, synthetic complete medium (SDC), 30 deg PMID:30377286
- CAALFM_C101160CA: null, haploid, large-scale survey, synthetic complete medium (SDC), 30 deg PMID:30377286
- FHL1: repressible, homozygous diploid, large-scale survey, under repressive conditions PMID:34764269; null, haploid, large-scale survey, synthetic complete medium (SDC), 30 deg PMID:30377286
- SEC12: null, haploid, large-scale survey, synthetic complete medium (SDC), 30 deg PMID:30377286
- CAALFM_C103600WA: null, haploid, large-scale survey, synthetic complete medium (SDC), 30 deg PMID:30377286
- CTR1: null, haploid, large-scale survey, synthetic complete medium (SDC), 30 deg PMID:30377286
- GLC7: repressible, heterozygous diploid, classical genetics, repressing conditions, on media containing methionine and cy PMID:22542681; null, haploid, large-scale survey, synthetic complete medium (SDC), 30 deg PMID:30377286
- RPL40B: null, haploid, large-scale survey, synthetic complete medium (SDC), 30 deg PMID:30377286; repressible, homozygous diploid, large-scale survey, under repressive conditions PMID:34764269
- POL30: null, haploid, large-scale survey, synthetic complete medium (SDC), 30 deg PMID:30377286
- CAALFM_C306810WA: null, haploid, large-scale survey, synthetic complete medium (SDC), 30 deg PMID:30377286
- SEC61: null, haploid, large-scale survey, synthetic complete medium (SDC), 30 deg PMID:30377286; null, homozygous diploid, classical genetics, homozygous null mutant strain could not be recovered, suggesting that the gene is essential under th PMID:15341916
- CAALFM_CR03400WA: null, haploid, large-scale survey, synthetic complete medium (SDC), 30 deg PMID:30377286
- ERF1: null, haploid, large-scale survey, synthetic complete medium (SDC), 30 deg PMID:30377286
- TFC4: null, haploid, large-scale survey, synthetic complete medium (SDC), 30 deg PMID:30377286
- RPT4: null, haploid, large-scale survey, synthetic complete medium (SDC), 30 deg PMID:30377286
- CAALFM_C105250WA: null, haploid, large-scale survey, synthetic complete medium (SDC), 30 deg PMID:30377286
- RPT5: null, haploid, large-scale survey, synthetic complete medium (SDC), 30 deg PMID:30377286
- CAALFM_C107490CA: null, haploid, large-scale survey, synthetic complete medium (SDC), 30 deg PMID:30377286
- CAALFM_C205710CA: repressible, homozygous diploid, large-scale survey, under repressive conditions PMID:34764269; null, haploid, large-scale survey, synthetic complete medium (SDC), 30 deg PMID:30377286
- MES1: null, haploid, large-scale survey, synthetic complete medium (SDC), 30 deg PMID:30377286
- RPL14: repressible, homozygous diploid, large-scale survey, under repressive conditions PMID:34764269; null, haploid, large-scale survey, synthetic complete medium (SDC), 30 deg PMID:30377286
- CAALFM_C205830CA (Hsp90 cochaperone): null, haploid, large-scale survey, synthetic complete medium (SDC), 30 deg PMID:30377286
- SLU7: null, haploid, large-scale survey, synthetic complete medium (SDC), 30 deg PMID:30377286
- CAALFM_C201500WA: null, haploid, large-scale survey, synthetic complete medium (SDC), 30 deg PMID:30377286
- CAALFM_C404180CA: null, haploid, large-scale survey, synthetic complete medium (SDC), 30 deg PMID:30377286
- TAF12: null, homozygous diploid, classical genetics PMID:28275052; null, haploid, large-scale survey, synthetic complete medium (SDC), 30 deg PMID:30377286
- MPS1: null, haploid, large-scale survey, synthetic complete medium (SDC), 30 deg PMID:30377286; repressible, heterozygous diploid, large-scale survey, one allele is deleted and the other is placed under repressible Tet promoter PMID:14507372; repressible, heterozygous diploid, classical genetics, repressing conditions (met/cys) PMID:25025778
- CAALFM_C112040WA: null, haploid, large-scale survey, synthetic complete medium (SDC), 30 deg PMID:30377286
- KRE9: repressible, heterozygous diploid, large-scale survey, one allele is deleted and the other is placed under repressible Tet promoter PMID:14507372; null, homozygous diploid, classical genetics, homozygous null mutant strain could not be recovered, suggesting that the gene is essential under th PMID:17873081; null, haploid, large-scale survey, synthetic complete medium (SDC), 30 deg PMID:30377286
- ERG25: null, haploid, large-scale survey, synthetic complete medium (SDC), 30 deg PMID:30377286
- CAALFM_CR08470WA: null, haploid, large-scale survey, synthetic complete medium (SDC), 30 deg PMID:30377286
- CAALFM_C500820WA: null, haploid, large-scale survey, synthetic complete medium (SDC), 30 deg PMID:30377286
- CKB1: null, haploid, large-scale survey, synthetic complete medium (SDC), 30 deg PMID:30377286
- CAALFM_C110620WA: null, haploid, large-scale survey, synthetic complete medium (SDC), 30 deg PMID:30377286
- CAALFM_C401130CA: null, haploid, large-scale survey, synthetic complete medium (SDC), 30 deg PMID:30377286
- LIG1: null, haploid, large-scale survey, synthetic complete medium (SDC), 30 deg PMID:30377286
- CAALFM_C304370CA: null, haploid, large-scale survey, synthetic complete medium (SDC), 30 deg PMID:30377286
- SAS10: null, haploid, large-scale survey, synthetic complete medium (SDC), 30 deg PMID:30377286
- DAD2: repressible, heterozygous diploid, classical genetics, repressible conditions (with tetracycline), Gene replacement and conditional expression (GRACE) PMID:21549601; null, haploid, large-scale survey, synthetic complete medium (SDC), 30 deg PMID:30377286; repressible, homozygous diploid, classical genetics, repressing conditions PMID:21571923
- RAD52: null, haploid, large-scale survey, synthetic complete medium (SDC), 30 deg PMID:30377286
- HSH49: null, haploid, large-scale survey, synthetic complete medium (SDC), 30 deg PMID:30377286
- CAALFM_C603460WA: null, haploid, large-scale survey, synthetic complete medium (SDC), 30 deg PMID:30377286
- CAALFM_C703660CA: null, haploid, large-scale survey, synthetic complete medium (SDC), 30 deg PMID:30377286
- COR1: null, haploid, large-scale survey, synthetic complete medium (SDC), 30 deg PMID:30377286
- DRE2: null, haploid, large-scale survey, synthetic complete medium (SDC), 30 deg PMID:30377286
- TAF14: null, haploid, large-scale survey, synthetic complete medium (SDC), 30 deg PMID:30377286
- CAALFM_C307460WA: null, haploid, large-scale survey, synthetic complete medium (SDC), 30 deg PMID:30377286
- ERG24: null, haploid, large-scale survey, synthetic complete medium (SDC), 30 deg PMID:30377286
- CAALFM_C403090WA: null, haploid, large-scale survey, synthetic complete medium (SDC), 30 deg PMID:30377286
- SWI6: null, haploid, large-scale survey, synthetic complete medium (SDC), 30 deg PMID:30377286
- CAALFM_CR01180WA (uncharacterized protein): null, haploid, large-scale survey, synthetic complete medium (SDC), 30 deg PMID:30377286
- CAALFM_C404820CA: null, haploid, large-scale survey, synthetic complete medium (SDC), 30 deg PMID:30377286
- CAALFM_CR04560CA: null, haploid, large-scale survey, synthetic complete medium (SDC), 30 deg PMID:30377286
- RIM2: null, haploid, large-scale survey, synthetic complete medium (SDC), 30 deg PMID:30377286
- CAALFM_C406210CA: null, haploid, large-scale survey, synthetic complete medium (SDC), 30 deg PMID:30377286
- RRP6: null, haploid, large-scale survey, synthetic complete medium (SDC), 30 deg PMID:30377286
- CAALFM_C602680WA: null, haploid, large-scale survey, synthetic complete medium (SDC), 30 deg PMID:30377286
- RPL16A: null, haploid, large-scale survey, synthetic complete medium (SDC), 30 deg PMID:30377286; repressible, homozygous diploid, large-scale survey, under repressive conditions PMID:34764269
- YAE1: null, haploid, large-scale survey, synthetic complete medium (SDC), 30 deg PMID:30377286
- CAALFM_C204870CA: null, haploid, large-scale survey, synthetic complete medium (SDC), 30 deg PMID:30377286
- SWR1: null, haploid, large-scale survey, synthetic complete medium (SDC), 30 deg PMID:30377286
- CAALFM_C403930CA: null, haploid, large-scale survey, synthetic complete medium (SDC), 30 deg PMID:30377286
- CAALFM_CR08830WA: null, haploid, large-scale survey, synthetic complete medium (SDC), 30 deg PMID:30377286
- CAALFM_C404650WA: null, haploid, large-scale survey, synthetic complete medium (SDC), 30 deg PMID:30377286
- CAALFM_C107560WA: null, haploid, large-scale survey, synthetic complete medium (SDC), 30 deg PMID:30377286
- YVH1: null, haploid, large-scale survey, synthetic complete medium (SDC), 30 deg PMID:30377286
- DAM1 (Dam1p): repressible, homozygous diploid, classical genetics, repressing condition PMID:21571923; repressible, homozygous diploid, large-scale survey, under repressive conditions PMID:34764269
- HTA2 (histone H2A): null, haploid, large-scale survey, synthetic complete medium (SDC), 30 deg PMID:30377286
- RPS7A: null, haploid, large-scale survey, synthetic complete medium (SDC), 30 deg PMID:30377286
- GUA1: null, haploid, large-scale survey, synthetic complete medium (SDC), 30 deg PMID:30377286
- GPI1: null, haploid, large-scale survey, synthetic complete medium (SDC), 30 deg PMID:30377286
- SSB1: repressible, homozygous diploid, large-scale survey, under repressive conditions PMID:34764269; null, haploid, large-scale survey, synthetic complete medium (SDC), 30 deg PMID:30377286
- CAALFM_CR07030CA (rRNA-processing protein): null, haploid, large-scale survey, synthetic complete medium (SDC), 30 deg PMID:30377286
- ORC1: null, homozygous diploid, classical genetics, homozygous null mutant strain could not be recovered, suggesting that the gene is essential under th PMID:18179283; null, haploid, large-scale survey, synthetic complete medium (SDC), 30 deg PMID:30377286
- DQD1: null, haploid, large-scale survey, synthetic complete medium (SDC), 30 deg PMID:30377286
- CYR1: null, haploid, large-scale survey, synthetic complete medium (SDC), 30 deg PMID:30377286; null, homozygous diploid, classical genetics PMID:36923588
- NNF1: null, haploid, large-scale survey, synthetic complete medium (SDC), 30 deg PMID:30377286
- GWT1: null, haploid, large-scale survey, synthetic complete medium (SDC), 30 deg PMID:30377286
- CAALFM_C701400CA: null, haploid, large-scale survey, synthetic complete medium (SDC), 30 deg PMID:30377286
- IDI1: null, haploid, large-scale survey, synthetic complete medium (SDC), 30 deg PMID:30377286
- RRP15: repressible, homozygous diploid, large-scale survey, under repressive conditions PMID:34764269; null, haploid, large-scale survey, synthetic complete medium (SDC), 30 deg PMID:30377286
- CAALFM_C402430WA: null, haploid, large-scale survey, synthetic complete medium (SDC), 30 deg PMID:30377286
- ACO1: null, haploid, large-scale survey, synthetic complete medium (SDC), 30 deg PMID:30377286
- ZCF27: null, homozygous diploid, systematic mutation set, homozygous null mutant strain could not be recovered, suggesting that the gene is essential under th PMID:15964282
- ISA2: null, haploid, large-scale survey, synthetic complete medium (SDC), 30 deg PMID:30377286
- EIF4E: null, haploid, large-scale survey, synthetic complete medium (SDC), 30 deg PMID:30377286
- CAALFM_C100700WA: null, haploid, large-scale survey, synthetic complete medium (SDC), 30 deg PMID:30377286
- RAD6 (E2 ubiquitin-conjugating protein): null, homozygous diploid, classical genetics, homozygous null mutant strain could not be recovered, suggesting that the gene is essential under th PMID:10712706
- CAALFM_C700150WA (ribulose-phosphate 3-epimerase): null, haploid, large-scale survey, synthetic complete medium (SDC), 30 deg PMID:30377286
- CAALFM_C201420CA: null, haploid, large-scale survey, synthetic complete medium (SDC), 30 deg PMID:30377286
- QCR2: null, haploid, large-scale survey, synthetic complete medium (SDC), 30 deg PMID:30377286
- CAALFM_C102380CA: null, haploid, large-scale survey, synthetic complete medium (SDC), 30 deg PMID:30377286
- CAALFM_C105390CA: null, haploid, large-scale survey, synthetic complete medium (SDC), 30 deg PMID:30377286
- MIR1: null, haploid, large-scale survey, synthetic complete medium (SDC), 30 deg PMID:30377286
- LAG1 (sphingosine N-acyltransferase): null, haploid, large-scale survey, synthetic complete medium (SDC), 30 deg PMID:30377286
- SMC3: null, haploid, large-scale survey, synthetic complete medium (SDC), 30 deg PMID:30377286; null, homozygous diploid, systematic mutation set, homozygous null mutant strain could not be recovered, suggesting that the gene is essential under th PMID:12524333
- SEP7 (septin): null, haploid, large-scale survey, synthetic complete medium (SDC), 30 deg PMID:30377286
- RPS22A (40S ribosomal protein uS8): null, haploid, large-scale survey, synthetic complete medium (SDC), 30 deg PMID:30377286
- CAALFM_C113060CA: null, haploid, large-scale survey, synthetic complete medium (SDC), 30 deg PMID:30377286
- CHO1: null, haploid, large-scale survey, synthetic complete medium (SDC), 30 deg PMID:30377286
- ARP3: null, haploid, large-scale survey, synthetic complete medium (SDC), 30 deg PMID:30377286
- SEC23: null, haploid, large-scale survey, synthetic complete medium (SDC), 30 deg PMID:30377286
- SUI3: null, haploid, large-scale survey, synthetic complete medium (SDC), 30 deg PMID:30377286
- GRR1: null, haploid, large-scale survey, synthetic complete medium (SDC), 30 deg PMID:30377286
- CAALFM_C205530CA: null, haploid, large-scale survey, synthetic complete medium (SDC), 30 deg PMID:30377286
- PAN6: null, haploid, large-scale survey, synthetic complete medium (SDC), 30 deg PMID:30377286
- COQ5: null, haploid, large-scale survey, synthetic complete medium (SDC), 30 deg PMID:30377286

Identifier: APO:0000112
Parent terms: is a essentiality
